Transcription factor: ZNF705D (zinc finger protein 705D)
Species: Homo sapiens
Database: ChEA3 tissue library, pancreas
Content: genes co-expressed with the factor in samples of this tissue

Co-expressed genes (300):
OR2T6 OR7E53P ASB10 OR10J9P CDY20P USP9YP11 RP11-228G3.1 TRO TMCC1P1 FAM197Y4 DAZ3 TAAR4P RP11-419C19.1 OR4K15 RP11-81M19.1 IL6RP1 PRAMEF30P OR4X1 CICP1 MICA OR8C1P RP11-52B19.8 ZNF354B H2BC8 H4C5
OR2G6 BLTP3A PTCH2 OR11G2 TMEM107 RP11-25D10.1 GU182353.1 AC105443.2 RP5-1128N12.2 SACK1A H4C4 OR5F2P OPN1LW NCR2 RP11-539D10.1 FCGR2A OR2T11 PLCG2 CLUHP1 PRR30 OR1S2 MTCO1P52 RP11-285M22.2 SNX19P1 TAF1D
RP11-419L9.1 OR1I1 OR4K3 VN1R6P RP11-74K11.1 WDR74 CSPG4P3Y ARAFP2 CTB-25J19.1 PEX12P1 MAS1LP1 KRT90P TAAR2 AC010141.8 LINC02914 RP1-34B20.21 ACE3P MTCO3P31 MTCO2P32 FAM166AP9 ST8SIA1 H2AC12 LYZL6 BTN1A1 DEFT1P
CKBP1 SPATA31D4 OR4S1 RP11-632K21.7 RP11-778D9.9 NPAP1P6 TSPY3 PIK3R3 NANOS2 RP11-492C2.1 GAPDHP53 RP11-419C19.3 CTC1 TARS2P1 PRM2 RP11-597A11.4 GOT1L1 MAGED4 PRAMEF14 KRTAP10-5 H1-4 GUSBP12 H2BC5 OSBPL10 LA16C-60G3.7
OR5I1 PRAMEF29P AC010141.6 OR2T5 GRAMD4P2 OR5BB1P KRTAP10-9 TRIM60P16 H2BC18 PPIP5K2 ELOA3DP WFDC6 OR9G1 SENP5 MYOD1 H4C14 RP11-823P9.3 FLYWCH1P1 KRTAP10-8 KLF18 CTD-2593A12.3 IRGQ NKAIN1P1 UBQLN4P2 KRT71
OR4H12P OR4A9P RP11-260A9.1 AC007322.7 MAS1LP2 OR4K8P MAPK9 FKRP OR8D2 S1PR3 RP11-554D14.1 OR2M1P CIMIP4 ZNF543 RP11-497H16.5 MTCYBP24 KRT77 TBC1D3P4 OR2T3 AC006335.10 RPL17P12 KCNH5 RP11-505K1.1 HTR3D RP11-1E11.2
DNAJC10 RP11-336N8.2 RHO FRG2LP RIMBP3C TOR1AIP2 SIGLEC21P BSNDP4 GLRX5 FAM231A GXYLT1P2 RP11-690C23.4 H3C13 AC010141.1 ITPRID1 H4C2 MRGPRX4 KIN PUS7L TLR12P RP11-810K23.6 H4C16 ELOA2 ZNF965P BPIFA3
REXO1L1P ZNF813 CABP2 WNK3 OR2M2 RP11-395C17.1 GARIN3 PCSK5 LELP1 ELK1P1 RP11-274B18.3 TUBB8P4 MCFD2 C16orf78 AC016694.2 OR5AZ1P CSMD3 AC007322.3 RP11-775L16.1 AC012362.3 DPYSL2 AC079355.1 NPAP1P4 AC009299.4 ZNF124
RP11-1H8.4 KRTAP5-3 SIGLEC29P DMRTB1 SERPINA13P OR6C5P RP11-822E23.5 PTCD2P1 KIR3DL3 STK33 SPATA31E1 ADAM6 ZNF470 OR8U3 SMAD2 FAM197Y7 FREM3 KCNK18 RP11-162O12.1 CYB5R4 ZNF844 ALG11 ZNF28 TBL1XR1 PRB4
VPREB1 CLUHP4 RNF152 KCNE1 NOBOX ULK4 OR7D4 SPATA31D5P OR6U2P ZNF788P SLC7A15P ARHGAP28 GPR31 FAM90A12 ZNF562 DNAJB8 DNM1P51 MTND2P20 MTCO2P25 H3C15 H3C14 PATE2 BX004987.1 ROCK1P1 OR2B4P
TTC7B CSKMT TUBB8P5 EIF4A2 OR4F8P ZNF772 RP11-793H4.1 CCDC125 RGR RP11-10O17.1 CICP11 ABCD1P4 MYO18B RP11-107P7.6 AC005034.2 SNHG33 B4GALNT2 LCT IGLVIV-66-1 PLSCR5 SPZ1 RP3-359N14.1 SPATA31B1P AP000351.4 KYNU
KLHL33 OR6B3 PPEF2 DUX4L46 FTO ZNF426 USP17L7 MTATP6P4 TTI2 CAPS2 FYB2 ZNF549 CTD-2554C21.2 MTCYBP1 PAFAH1B2 WDR89 USP46 GADL1 NOTCH2P1 AC008132.13 RP11-74M13.4 FEM1A CLN5 CTB-179I1.2 NEGR1
